Set: Platybasia
Species: Homo sapiens
Database: Enrichr library DisGeNET
Set type: genes associated with a disease
Resource: https://www.disgenet.org

Genes (14):
ARVCF, COL1A1, COL1A2, COMT, GP1BB, HIRA, JMJD1C, NOTCH2, NOTCH3, RREB1, SEC24C, TBX1, UFD1, ZBTB20
